Organism: Mus musculus
Source: miEAA, GO Annotations indirect mature

microRNAs (120):
mmu-let-7b-5p, mmu-miR-106a-5p, mmu-miR-1187, mmu-miR-1192, mmu-miR-1198-5p, mmu-miR-1199-5p, mmu-miR-122-5p, mmu-miR-124-3p, mmu-miR-125b-1-3p, mmu-miR-129-5p, mmu-miR-130a-3p, mmu-miR-132-3p, mmu-miR-133a-5p, mmu-miR-136-5p, mmu-miR-137-3p, mmu-miR-139-5p, mmu-miR-140-5p, mmu-miR-141-3p, mmu-miR-142a-5p, mmu-miR-144-3p, mmu-miR-145a-5p, mmu-miR-145b, mmu-miR-146a-3p, mmu-miR-146a-5p, mmu-miR-146b-5p,
mmu-miR-148a-3p, mmu-miR-148b-3p, mmu-miR-149-5p, mmu-miR-152-3p, mmu-miR-153-3p, mmu-miR-154-5p, mmu-miR-15a-5p, mmu-miR-16-1-3p, mmu-miR-17-5p, mmu-miR-181a-5p, mmu-miR-183-5p, mmu-miR-196a-5p, mmu-miR-196b-5p, mmu-miR-199a-5p, mmu-miR-19a-3p, mmu-miR-19b-3p, mmu-miR-1a-3p, mmu-miR-200a-3p, mmu-miR-200b-3p, mmu-miR-200c-3p, mmu-miR-204-5p, mmu-miR-20a-5p, mmu-miR-2136, mmu-miR-21a-5p, mmu-miR-223-3p,
mmu-miR-23a-3p, mmu-miR-23b-3p, mmu-miR-24-3p, mmu-miR-26a-5p, mmu-miR-27a-3p, mmu-miR-27b-3p, mmu-miR-297a-5p, mmu-miR-297b-5p, mmu-miR-297c-5p, mmu-miR-298-5p, mmu-miR-29b-1-5p, mmu-miR-301b-3p, mmu-miR-3059-5p, mmu-miR-3065-5p, mmu-miR-3069-3p, mmu-miR-3095-3p, mmu-miR-30e-5p, mmu-miR-31-5p, mmu-miR-324-3p, mmu-miR-329-3p, mmu-miR-335-3p, mmu-miR-340-5p, mmu-miR-344d-3p, mmu-miR-344e-3p, mmu-miR-34a-3p,
mmu-miR-34a-5p, mmu-miR-34b-5p, mmu-miR-34c-5p, mmu-miR-362-3p, mmu-miR-362-5p, mmu-miR-363-3p, mmu-miR-369-3p, mmu-miR-370-3p, mmu-miR-374b-5p, mmu-miR-378a-3p, mmu-miR-380-3p, mmu-miR-410-3p, mmu-miR-425-5p, mmu-miR-450b-5p, mmu-miR-451a, mmu-miR-466a-5p, mmu-miR-466d-5p, mmu-miR-466e-5p, mmu-miR-466f-3p, mmu-miR-466i-3p, mmu-miR-466i-5p, mmu-miR-466k, mmu-miR-466l-5p, mmu-miR-466p-5p, mmu-miR-466q,
mmu-miR-467f, mmu-miR-495-3p, mmu-miR-503-3p, mmu-miR-503-5p, mmu-miR-511-3p, mmu-miR-541-5p, mmu-miR-544-5p, mmu-miR-653-5p, mmu-miR-669c-3p, mmu-miR-669d-5p, mmu-miR-669e-5p, mmu-miR-672-3p, mmu-miR-673-5p, mmu-miR-7212-3p, mmu-miR-7b-5p, mmu-miR-8118, mmu-miR-877-3p, mmu-miR-9-5p, mmu-miR-92a-3p, mmu-miR-93-5p

microRNA set: ventricular septum morphogenesis (GO:0060412)
